GO term: negative regulation of osteoclast development
Species: Xenopus laevis
Database: Gene Ontology annotations
Description: Any process that stops, prevents or reduces the frequency, rate or extent of osteoclast development.
Identifier: GO:2001205
Synonyms: negative regulation of osteoclast cell development
Parent terms: is a negative regulation of osteoclast differentiation; is a regulation of osteoclast development
Regulates: negatively regulates osteoclast development
Aspect: biological process
Evidence codes: IEA electronic annotation

Genes annotated directly: acts upstream of or within, IEA (4):
- fbxw7.L (F-box and WD repeat domain containing 7 L homeolog)
- fbn1.L (fibrillin 1 L homeolog)
- fbxw7.S (F-box and WD repeat domain containing 7 S homeolog)
- fbn1.S (fibrillin 1 S homeolog)
